potassium channel regulator activity
Rattus norvegicus, Gene Ontology annotations

Binds to and modulates the activity of a potassium channel.

Identifier: GO:0015459
Synonyms: potassium channel gating activity
Parent terms: is a ion channel regulator activity
Child terms with annotated genes: potassium channel inhibitor activity (14); potassium channel activator activity (12)
Aspect: molecular function
Evidence codes: IBA biological aspect of ancestor; IDA direct assay; IEA electronic annotation; IGI genetic interaction; IMP mutant phenotype; ISO sequence orthology; ISS sequence or structural similarity; NAS non-traceable author statement

Genes annotated directly (26):
- Kcne2 (potassium voltage-gated channel subfamily E regulatory subunit 2): enables, IDA PMID:10219239; IDA PMID:15292247; IDA PMID:19219384; IBA; 1 more
- Ensa (endosulfine alpha): enables, NAS PMID:12107751
- Kcne3 (potassium voltage-gated channel subfamily E regulatory subunit 3): enables, IDA PMID:12954870; IBA; IEA
- Kcng1 (potassium voltage-gated channel modifier subfamily G member 1): enables, IDA PMID:8980147; IDA PMID:9305895; IDA PMID:9696692; IBA; 2 more
- Kcng4 (potassium voltage-gated channel modifier subfamily G member 4): enables, IBA; IEA; ISO
- Kcnip3 (potassium voltage-gated channel interacting protein 3): enables, IDA PMID:12829703; IBA; IEA; ISO
- Kcnip4 (potassium voltage-gated channel interacting protein 4): enables, IDA PMID:24811166; IBA; IEA; ISO
- Flna (filamin A): enables, IEA; ISO
- Kcnab2 (potassium voltage-gated channel subfamily A regulatory beta subunit 2): enables, IDA PMID:9763623; IBA; ISO
- Prkcz (protein kinase C, zeta): enables, IMP PMID:15062979
- Abcc9 (ATP binding cassette subfamily C member 9): enables, IDA PMID:8630239
- Lrrc26 (leucine rich repeat containing 26): enables, ISS; IEA; ISO
- Kcnab1 (potassium voltage-gated channel subfamily A regulatory beta subunit 1): enables, IDA PMID:18222921; IDA PMID:8183366; IBA; ISO
- Kcng3 (potassium voltage-gated channel modifier subfamily G member 3): enables, IGI with Kcnb1 PMID:15046870; ISS; IBA; IEA; 1 more
- Akap9 (A-kinase anchoring protein 9): enables, IBA; ISO
- Kcng2 (potassium voltage-gated channel modifier subfamily G member 2): enables, IDA PMID:10551266; IBA; IEA
- Dpp6 (dipeptidyl peptidase like 6): enables, ISS; IBA; ISO
- Kcnip1 (potassium voltage-gated channel interacting protein 1): enables, IDA PMID:14980206; IBA; IEA; ISO
- Dpp10 (dipeptidyl peptidase like 10): enables, ISS; IBA; ISO
- Pias3 (protein inhibitor of activated STAT, 3): enables, IDA PMID:9565597
- Kcnip2 (potassium voltage-gated channel interacting protein 2): enables, IMP PMID:12006572; IDA PMID:12967630; IDA PMID:16820361; IBA; 2 more
- Kcnf1 (potassium voltage-gated channel modifier subfamily F member 1): enables, IDA PMID:9305895; IDA PMID:9696692; IBA
- Sumo1 (small ubiquitin-like modifier 1): enables, ISS; ISO
- Kcnmb1 (potassium calcium-activated channel subfamily M regulatory beta subunit 1): enables, IDA PMID:9888999; IBA
- Kcne1 (potassium voltage-gated channel subfamily E regulatory subunit 1): enables, IDA PMID:19219384; IBA; ISO
- Kcne5 (potassium voltage-gated channel subfamily E regulatory subunit 5): enables, IBA; IEA; ISO

Genes annotated directly: enables, IBA (12):
- Kcnab3 (potassium voltage-gated channel subfamily A regulatory beta subunit 3)
- Kcnb1 (potassium voltage-gated channel subfamily B member 1)
- Kcnb2 (potassium voltage-gated channel subfamily B member 2)
- Kcne4 (potassium voltage-gated channel subfamily E regulatory subunit 4)
- Kcnmb2 (potassium calcium-activated channel subfamily M regulatory beta subunit 2)
- Kcnmb3 (potassium calcium-activated channel subfamily M regulatory beta subunit 3)
- Kcnmb4 (potassium calcium-activated channel subfamily M regulatory beta subunit 4)
- Kcns3 (potassium voltage-gated channel, modifier subfamily S, member 3)
- Kcnv1 (potassium voltage-gated channel modifier subfamily V member 1)
- Kcnv2 (potassium voltage-gated channel modifier subfamily V member 2)
- Sgk1 (serum/glucocorticoid regulated kinase 1)
- Sgk3 (serum/glucocorticoid regulated kinase family, member 3)

Genes annotated directly: enables, ISS; IBA; IEA; ISO (4):
Amigo1, Kcns1, Kcns2, Sgk2

Genes annotated directly: enables, ISO (7):
- Ank2 (ankyrin 2)
- Dlg1 (discs large MAGUK scaffold protein 1)
- Arpp19 (cAMP-regulated phosphoprotein 19)
- Adrb2 (adrenoceptor beta 2)
- Fxyd5 (FXYD domain-containing ion transport regulator 5)
- Ywhae (tyrosine 3-monooxygenase/tryptophan 5-monooxygenase activation protein, epsilon)
- Slc5a3 (solute carrier family 5 member 3)

Further genes annotated to more specific terms (20):
Lrrc52, Wnk1, Prkaca, Gnb1, Kcna5, Wnk3, Prkacb, Lrrc55, Gnao1, Alox15, Akt1, Wnk4, Cav3, Lrg1, Lrrc38, Wwp2, Cav1, Nedd4l, Nedd4, Fhl1
